Viola hederacea: curated Gene Ontology annotations
Source: UniProt-GOA
Evidence codes: IDA direct assay

hemolysis in another organism (biological process, GO:0044179)
- P85231 (Leaf cyclotide 2): involved in, IDA
